Organism: Homo sapiens
Source: singleCellBase
Tissue: Lung

Markers, PMID 32109386 (44):
ANKRD29, PDPN, CAV1, NDNF, SFTPB, ZFAS1, SMARCA5, PTMA, RPS20, SPARC, NPM1, CD47, TUBB, TSPAN13, FOLR1, MBIP, PCP4, CLDN18, GSTM3, PRSS8, NREP, BEX3, CLIC3, SFTA3, HOPX,
MXRA8, TNNC1, FTL, CPM, EDN3, CLDN6, WIF1, ICAM4, RPL31, RPS3, S100A10, MYL9, NKX2-1, ANXA3, KCNJ15, TMSB10, RPL5, AQP4, AGER

Cell type: Bud tip adjacent, Lung
Papers: In Vitro and In Vivo Development of the Human Airway at Single-Cell Resolution
